Organism: Homo sapiens
Source: DisGeNET, all sources
Class: Neoplastic Process

Score 0.3 or more (2):
- LATS1 (large tumor suppressor kinase 1)
- AS3MT (arsenite methyltransferase)

Score 0.1 to 0.3 (1):
- F7 (coagulation factor VII)

Score below 0.1, mostly text-mined (4):
- CDH16 (cadherin 16)
- DPYD (dihydropyrimidine dehydrogenase)
- ODAM (odontogenic, ameloblast associated)
- CD24 (CD24 molecule)

Disease: Neoplasms, Glandular and Epithelial
UMLS: C0027660
